# GW578748X

Organism: Homo sapiens
Source: Probes & Drugs

Targets (14):
- BCR (BCR activator of RhoGEF and GTPase): inhibitor; biochemical pActivity 6.17
- IKBKE (inhibitor of nuclear factor kappa B kinase subunit epsilon): inhibitor
- CHEK1 (checkpoint kinase 1): inhibitor; biochemical pActivity 6.23
- ABL1 (ABL proto-oncogene 1, non-receptor tyrosine kinase): inhibitor; biochemical pActivity 5.9
- CSNK2A1 (casein kinase 2 alpha 1): inhibitor; biochemical pActivity 6.42
- CLK4 (CDC like kinase 4): inhibitor; biochemical pActivity 6.4
- RET (ret proto-oncogene): inhibitor; biochemical pActivity 6.31
- CSNK2A3 (casein kinase 2 alpha 3): inhibitor; biochemical pActivity 6.42
- RIOK2 (RIO kinase 2): inhibitor; biochemical pActivity 5.8
- CSNK2A2 (casein kinase 2 alpha 2): inhibitor; biochemical pActivity 6.42
- MYLK3 (myosin light chain kinase 3): inhibitor; biochemical pActivity 5.69
- MELK (maternal embryonic leucine zipper kinase): inhibitor; biochemical pActivity 5.62
- GSK3B (glycogen synthase kinase 3 beta): biochemical pActivity 5.5
- CLK1 (CDC like kinase 1): inhibitor; biochemical pActivity 5.86
